Organism: Mus musculus
Source: miEAA, miRPathDB GO Biological process mature

microRNAs (2):
mmu-miR-291a-5p, mmu-miR-291b-5p

microRNA set: photoreceptor cell differentiation
